Organism: Homo sapiens
Source: Human Phenotype Ontology gene annotations

Genes with this phenotype in their diseases (4):
- GRHL3 (grainyhead like transcription factor 3): Van der Woude syndrome (ORPHA:888, frequent)
- IRF6 (interferon regulatory factor 6): van der Woude syndrome 1 (OMIM:119300, 24/27); Van der Woude syndrome (ORPHA:888, frequent); autosomal dominant popliteal pterygium syndrome (OMIM:119500, 1/6)
- KDM6A (lysine demethylase 6A): Kabuki syndrome 2 (OMIM:300867, 1/4)
- TFAP2A (transcription factor AP-2 alpha): branchiooculofacial syndrome (OMIM:113620)

Phenotype: Lower lip pit
Depression located on the vermilion of the lower lip, usually paramedian.
Identifier: HP:0000196
Parent terms: is a Abnormal lower lip morphology; is a Paramedian lip pit
